GO term: nicotinamidase activity
Species: Dictyostelium discoideum
Database: Gene Ontology annotations
Description: Catalysis of the reaction: nicotinamide + H2O = nicotinate + NH4+.
Identifier: GO:0008936
Parent terms: is a amidase activity
Aspect: molecular function
Evidence codes: IBA biological aspect of ancestor; IEA electronic annotation; ISS sequence or structural similarity

Genes annotated directly (1):
- pncA (hypothetical protein): enables, IEA; ISS; IBA
